Gene list: Stilbenes
Species: Homo sapiens
Database: Harmonizome dataset CTD Gene-Chemical Interactions
Description: Any olefinic compound characterised by a 1,2-diphenylethylene backbone. (Chemical Entities of Biological Interest Ontology, CHEBI_26776)
Link: http://ctdbase.org/detail.go?type=chem&acc=D013267
Set type: chemical
Association: gene-chemical associations by manual literature curation
Measurement: association by literature curation

Genes (20):
AKT1 ATG5 BAD BAX CASP3 CASP9 CLCNKA EGFR EIF4EBP1 EPHX1 MAPK1 MAPK3 MTOR NOS3 NR1I3 RPS6KB1 SQSTM1 STAT3 STS TP53
